GO term: protein localization to kinetochore involved in kinetochore assembly
Species: Caenorhabditis elegans
Database: Gene Ontology annotations
Description: Any protein localization to kinetochore that is involved in kinetochore assembly.
Identifier: GO:1903394
Synonyms: protein localisation to kinetochore involved in kinetochore assembly
Parent terms: is a protein localization to kinetochore; part of kinetochore assembly
Aspect: biological process
Evidence codes: IBA biological aspect of ancestor; IMP mutant phenotype

Genes annotated directly (5):
- bub-1 (Mitotic checkpoint serine/threonine-protein kinase bub-1): involved in, IMP PMID:18765790
- knl-1 (Outer kinetochore KNL1 complex subunit knl-1): involved in, IMP PMID:18765790; IMP (happens during WBls:0000102; has input bub-1; has input mdf-1) PMID:24567362
- ndc-80 (Kinetochore protein ndc-80): involved in, IMP PMID:18765790
- rod-1 (Kinetochore-associated protein rod-1): involved in, IMP PMID:18765790; IBA
- zwl-1 (Protein zwilch homolog): involved in, IMP PMID:18765790
